GO term: regulation of sulfur metabolic process
Species: Saccharomyces cerevisiae S288C
Database: Gene Ontology annotations
Description: Any process that modulates the frequency, rate or extent of the chemical reactions and pathways involving sulfur, the nonmetallic element sulfur or compounds that contain sulfur.
Identifier: GO:0042762
Synonyms: regulation of sulfur metabolism; regulation of sulphur metabolic process; regulation of sulphur metabolism
Parent terms: is a regulation of metabolic process
Regulates: regulates sulfur compound metabolic process
Child terms with annotated genes: regulation of acyl-CoA biosynthetic process (2); regulation of thiamine biosynthetic process (4); regulation of sulfate assimilation (1); regulation of hydrogen sulfide biosynthetic process (2); regulation of isopentenyl diphosphate biosynthetic process, mevalonate pathway (1)
Aspect: biological process
Evidence codes: NAS non-traceable author statement

Genes annotated directly (5):
- CBF1 (Cbf1p): involved in, NAS PMID:8665859
- MET28 (Met28p): involved in, NAS PMID:22438580; NAS PMID:8665859
- MET31 (Met31p): involved in, NAS PMID:22438580
- MET32 (Met32p): involved in, NAS PMID:22438580
- MET4 (Met4p): involved in, NAS PMID:22438580; NAS PMID:8665859

Complexes and other annotated entities (3):
- CBF1-MET4-MET28 sulfur metabolism transcription factor complex: involved in, NAS PMID:8665859
- MET4-MET28-MET31 sulfur metabolism transcription factor complex: involved in, NAS PMID:22438580
- MET4-MET28-MET32 sulfur metabolism transcription factor complex: involved in, NAS PMID:22438580

Further genes annotated to more specific terms (9):
- PDC2 (Pdc2p)
- HST1 (histone deacetylase HST1)
- THI3 (branched-chain-2-oxoacid decarboxylase THI3)
- SCH9 (serine/threonine protein kinase SCH9)
- PKP1 (protein kinase PKP1)
- THI2 (Thi2p)
- PKP2 (protein kinase PKP2)
- DGK1 (diacylglycerol kinase)
- CYS3 (cystathionine gamma-lyase CYS3)
